GO term: aggregation involved in sorocarp development
Species: Dictyostelium discoideum
Database: Gene Ontology annotations
Description: The process whose specific outcome is the progression of the aggregate over time, from its formation to the point when a slug is formed. Aggregate development begins in response to starvation and continues by the chemoattractant-mediated movement of cells toward each other. The aggregate is a multicellular structure that gives rise to the slug.
Identifier: GO:0031152
Synonyms: aggregate development involved in sorocarp development; aggregation during fruiting body development
Parent terms: is a cellular response to starvation; is a socially cooperative development; part of sorocarp development
Aspect: biological process
Evidence codes: IBA biological aspect of ancestor; IDA direct assay; IEA electronic annotation; IEP expression pattern; IGI genetic interaction; IMP mutant phenotype; TAS traceable author statement

Genes annotated directly (143):
- abcF2 (ABC transporter-related protein): acts upstream of or within, IMP PMID:23967067
- abcG10 (ABC transporter G family protein): acts upstream of or within, IMP PMID:23967067 | involved in, IBA
- abcG12 (ABC transporter G family protein): involved in, IEA
- abcG19 (ABC transporter G family protein): acts upstream of or within, IMP PMID:23967067 | involved in, IBA
- abcG2 (ABC transporter G family protein): acts upstream of or within, IMP PMID:23967067 | involved in, IBA
- abcG22 (ABC transporter G family protein): acts upstream of or within, IMP PMID:23967067 | involved in, IEA
- abcG4 (ABC transporter G family protein): involved in, IEA
- abcG7 (ABC transporter G family protein): acts upstream of or within, IMP PMID:23967067 | involved in, IEA
- abcG8 (ABC transporter G family protein): involved in, IEA
- abpE-1 (actin binding protein E): acts upstream of or within, IGI with pakB PMID:23699396
- abpE-2 (actin binding protein E): acts upstream of or within, IGI with pakB PMID:23699396
- acaA (adenylate cyclase): involved in, IMP PMID:1348970
- adcB (C2 calcium-dependent membrane targeting domain-containing protein): acts upstream of or within, IGI with adcC PMID:25143405 | involved in, IEA
- adcC (C2 calcium-dependent membrane targeting domain-containing protein): acts upstream of or within, IGI with adcB PMID:25143405 | involved in, IEA
- adprt1A (NAD+ ADP-ribosyltransferase): acts upstream of or within, IMP PMID:21385463
- allC (allantoate amidinohydrolase): acts upstream of or within, IMP PMID:22869547
- amiB (hypothetical protein): acts upstream of or within, IMP PMID:10651904
- ap1b1 (adaptor-related protein complex 1, beta 1 subunit): acts upstream of or within, IMP PMID:22050483
- arpB (actin related protein 2): acts upstream of or within, IMP PMID:23223240
- atg1 (ULK family protein kinase): involved in, IMP PMID:39056773
- atg9 (autophagy protein 9): acts upstream of or within, IMP PMID:20070309
- cadA (calcium-dependent cell adhesion molecule-1): acts upstream of or within, TAS PMID:15366765
- cap (cyclase associated protein): acts upstream of or within, IGI with acaA PMID:22239817
- carA-1 (G-protein-coupled receptor): involved in, IMP PMID:15507682; IMP PMID:17630977; IMP PMID:1849108; IEP PMID:25887420
- carA-2 (G-protein-coupled receptor): involved in, IMP PMID:15507682; IMP PMID:17630977; IMP PMID:1849108; IEP PMID:25887420
- carC (G-protein-coupled receptor): involved in, IGI with UniProtKB:P13773 PMID:9578623
- cbpA (calcium-binding protein): acts upstream of or within, IMP PMID:10896781
- cbpE (calcium-binding protein): involved in, IDA (part of DDANAT:0000005; part of DDANAT:0000087) PMID:37921687
- cdk5 (CDK family protein kinase): acts upstream of or within, IMP PMID:12074548
- cdk8 (CDK family protein kinase): acts upstream of or within, IMP PMID:12060071
- cf45-1 (component of the counting factor complex): acts upstream of or within, IMP PMID:12912898
- chcA (clathrin heavy chain): acts upstream of or within, IMP PMID:1522112; IMP PMID:9053320
- cln3 (Batten's disease protein Cln3 family protein): acts upstream of or within, IMP PMID:27669405
- cmfA (conditioned medium factor): acts upstream of or within, IMP PMID:1547939
- cnrN (C2 tensin-type domain-containing protein): acts upstream of or within, IMP PMID:18676953 | involved in, IEA
- comF-1 (hypothetical protein): acts upstream of or within, IMP PMID:12871696
- comF-2 (hypothetical protein): acts upstream of or within, IMP PMID:12871696
- comH (GATA zinc finger domain-containing protein 2): acts upstream of or within, IEP PMID:25887420
- corA (WD-40 repeat-containing protein): acts upstream of or within, IMP PMID:24403600
- cotC (spore coat protein SP60): acts upstream of or within, TAS PMID:15261655
- csaA (cell adhesion molecule): acts upstream of or within, IMP PMID:1328260; IEP PMID:25887420
- csbA (contact site B protein): involved in, IDA (part of DDANAT:0000005; part of DDANAT:0000087) PMID:37921687
- csbC (contact site B protein): involved in, IDA PMID:37921687
- ctnB (hypothetical protein): acts upstream of or within, IMP PMID:11737154
- ctxA (actin binding protein): acts upstream of or within, IGI with ctxB PMID:21710202; IGI with ctxB PMID:22114350 | involved in, IEA
- ctxB (cortexillin II): acts upstream of or within, IGI with ctxA PMID:21710202; IGI with ctxB PMID:22114350 | involved in, IEA
- dagA (PH domain-containing protein): acts upstream of or within, IMP PMID:15668169; IMP PMID:8089184
- darA (armadillo-like helical domain-containing protein): acts upstream of or within, IMP PMID:9802899
- Dd5P4 (RhoGAP domain-containing protein): involved in, IMP PMID:12464622
- DDB_G0267942 (GRAM domain-containing protein): acts upstream of or within, IMP PMID:31319820
- DDB_G0268168 (hypothetical protein): acts upstream of or within, IMP PMID:22682495
- DDB_G0269162 (hypothetical protein): acts upstream of or within, IMP PMID:26246495
- DDB_G0269670 (hypothetical protein): acts upstream of or within, IMP PMID:31319820
- DDB_G0272038 (vacuolar sorting protein 9 domain-containing protein): acts upstream of or within, IMP PMID:23391225
- DDB_G0274743 (MIZ-type zinc finger-containing protein): acts upstream of or within, IMP PMID:21933174
- DDB_G0275081 (hypothetical protein): acts upstream of or within, IMP PMID:41406008
- DDB_G0275179 (adenosine deaminase-related growth factor): acts upstream of or within, IMP PMID:41406008
- DDB_G0275815 (natural resistance-associated macrophage protein): acts upstream of or within, IMP PMID:22992462
- DDB_G0277071 (hypothetical protein): acts upstream of or within, IMP PMID:19748467
- DDB_G0277245 (serine/threonine dehydratase): acts upstream of or within, IMP PMID:41406008
- DDB_G0280921 (Phox domain-containing protein): acts upstream of or within, IMP PMID:31319820
- DDB_G0281781 (hypothetical protein): acts upstream of or within, IMP PMID:31319820
- DDB_G0288287 (DUF1649 family protein): acts upstream of or within, IMP PMID:26246495
- DDB_G0292188 (hypothetical protein): acts upstream of or within, IMP PMID:31319820
- DDB_G0293074 (hypothetical protein): acts upstream of or within, IMP PMID:23548898
- DDB_G0293580 (dCTP deaminase): acts upstream of or within, IMP PMID:41406008
- DG1105 (armadillo-like helical domain-containing protein): acts upstream of or within, IMP PMID:20493808
- DG1106 (Kelch repeat-containing protein): acts upstream of or within, IMP PMID:20670432
- dia2 (hypothetical protein): acts upstream of or within, IEP PMID:25887420; IMP PMID:9813183 | involved in, IMP PMID:17825085
- dio3 (thyroxine 5'-deiodinase): acts upstream of or within, IMP PMID:25446527
- dmpA (transmembrane protein): acts upstream of or within, IMP PMID:16490188
- egeA (C2 domain-containing protein): acts upstream of or within, IMP PMID:12142016
- erkA (ERK subfamily protein kinase): acts upstream of or within, IMP PMID:12062087; IGI with ptpB PMID:7935416
- erkB (ERK subfamily protein kinase): involved in, IMP PMID:7844154
- gadB (glutamate decarboxylase): acts upstream of or within, IMP PMID:23548898
- gefA (Ras guanine nucleotide exchange factor): acts upstream of or within, IMP PMID:20493808; IMP PMID:8793298 | involved in, IEA
- gefB (Ras guanine nucleotide exchange factor): acts upstream of or within, IMP PMID:11102804 | involved in, IEA
- gefH (Ras guanine nucleotide exchange factor): acts upstream of or within, IMP PMID:20493808
- gnpda1 (glucosamine-6-phosphate deaminase): acts upstream of or within, IMP PMID:41406008
- gpaB (G-protein subunit alpha 2): acts upstream of or within, IMP PMID:15715993
- gpaD (G-protein subunit alpha 4): acts upstream of or within, TAS PMID:15473840
- gpbA (G protein b): acts upstream of or within, IMP PMID:7790362
- gpgA (G-protein subunit gamma): acts upstream of or within, IMP PMID:11598203
- grlB (G-protein-coupled receptor family 3 protein 2): acts upstream of or within, IMP PMID:23548898
- grlE (G-protein-coupled receptor family 3 protein 5): acts upstream of or within, IMP PMID:16527814
- gskA (GSK family protein kinase): acts upstream of or within, IMP PMID:20534815
- gtaC (GATA zinc finger domain-containing protein 3): acts upstream of or within, IEP PMID:25887420
- gxcA (IQ calmodulin-binding domain-containing protein): acts upstream of or within, IMP PMID:15470506
- gxcDD (Arf GTPase activating protein): acts upstream of or within, IMP PMID:17584488
- hbx5-1 (homeodomain containing protein): acts upstream of or within, IMP PMID:39672161
- hbx5-2 (homeodomain containing protein): acts upstream of or within, IMP PMID:39672161
- ifkA (GCN2 subfamily protein kinase): acts upstream of or within, IMP PMID:12697064
- iplA (Ca2+ channel): acts upstream of or within, IMP PMID:22375061
- krsA (MST subfamily kinase): acts upstream of or within, IMP PMID:17362909 | involved in, IEA
- krsB (MST subfamily kinase): acts upstream of or within, IMP PMID:22847424 | involved in, IEA
- limB (LIM-type zinc finger-containing protein): acts upstream of or within, IMP PMID:10749929
- lmcB (hypothetical protein): acts upstream of or within, IMP PMID:1312963
- lrrA (leucine-rich repeat-containing protein): acts upstream of or within, IMP PMID:16051212
- lst8 (WD40 repeat-containing protein): acts upstream of or within, IMP PMID:16079174
- mekA (MAP kinase kinase): acts upstream of or within, TAS PMID:15473840
- mhcA (myosin II heavy chain): involved in, IEP PMID:25887420; IEA
- mip1-1 (MEK1 interacting protein 1): acts upstream of or within, IMP PMID:12062087
- mip1-2 (MEK1 interacting protein 1): acts upstream of or within, IMP PMID:12062087
- mpl1 (leucine-rich repeat-containing protein): acts upstream of or within, IMP PMID:18408056
- mrps4: acts upstream of or within, IMP PMID:10570466; IMP PMID:18366713
- mybB (myb domain-containing protein): acts upstream of or within, IEP PMID:25887420; IMP PMID:9620859
- myoA (class I myosin): acts upstream of or within, IGI with myoF PMID:12953059 | involved in, IEA
- myoF (class I myosin): acts upstream of or within, IGI with myoA PMID:12953059
- nagB1 (PIG-L family protein): acts upstream of or within, IMP PMID:41406008
- padA (nmrA-like family protein): acts upstream of or within, IMP PMID:23773804
- pakA (PAKA subfamily protein kinase): acts upstream of or within, IMP PMID:10545500
- pakB (PAKA subfamily protein kinase): acts upstream of or within, IGI with UniProtKB:Q557J6 PMID:23699396
- pakD (PAKA subfamily protein kinase): acts upstream of or within, IMP PMID:24243792
- pdeD (beta-lactamase domain-containing protein): involved in, IMP PMID:12429831
- pdkA (PDK1 family protein kinase): acts upstream of, IMP PMID:20200230
- pdsA (cAMP phosphodiesterase): acts upstream of or within, IMP PMID:19477920; IEP PMID:25887420
- phdA (PH domain-containing protein): acts upstream of or within, IMP PMID:11352940
- piaA (cytosolic regulator of adenylate cyclase): acts upstream of or within, IMP PMID:12413895; IMP PMID:16079174; IMP PMID:9389653
- pikA (phosphatidylinositol-4,5-diphosphate 3-kinase): acts upstream of or within, TAS PMID:15473840
- pikD (phosphatidylinositol 4-kinase): acts upstream of or within, IGI with rasC PMID:16023096
- PIPkinA (ankyrin repeat-containing protein): acts upstream of or within, IMP PMID:11689442
- plaA (calcium-independent PLA2): acts upstream of or within, IMP PMID:17419997
- pten (3-phosphatidylinositol 3-phosphatase): acts upstream of or within, IMP PMID:25247494 | involved in, IEA
- ptpB (phosphotyrosine phosphatase ptp2): acts upstream of or within, IMP PMID:8226777
- pykA (pyridoxal kinase): acts upstream of or within, IMP PMID:10930737
- rac1B (Rho GTPase): acts upstream of or within, IMP PMID:16415044
- racB (Rho GTPase): acts upstream of or within, IMP PMID:15470506
- racF2 (Rho GTPase): acts upstream of or within, IMP PMID:16573737
- rasC (Ras GTPase): acts upstream of or within, IMP PMID:11500376; IMP PMID:16023096; IGI with rasG PMID:16885420; IMP PMID:16885420
- rasG (Ras GTPase): acts upstream of or within, IGI with rasC PMID:16885420; IMP PMID:16885420
- rzpA (RING/leucine zipper protein): acts upstream of or within, IMP PMID:9102307
- sodA (superoxide dismutase): acts upstream of or within, IMP PMID:12840076
- sodC (superoxide dismutase): acts upstream of or within, IMP PMID:18768936
- srfB (hypothetical protein): acts upstream of or within, IEP PMID:25887420
- srsA (starvation responsive small protein): involved in, IMP PMID:18673382
- stlA (beta-ketoacyl synthase family protein): acts upstream of or within, IMP PMID:25222736
- tgrB1 (IPT/TIG domain-containing protein): acts upstream of or within, IEP PMID:25887420
- tgrC1 (IPT/TIG domain-containing protein): acts upstream of or within, IMP PMID:14651934; IEP PMID:25887420; IMP PMID:7926779 | involved in, IBA
- tgrD1 (IPT/TIG domain-containing protein): acts upstream of or within, IMP PMID:14651934 | involved in, IBA
- torA (hypothetical protein): acts upstream of or within, IMP PMID:11157987
- triA (BTB/POZ domain-containing protein): acts upstream of or within, IMP PMID:17177856
- vmp1 (TMEM49 family protein): acts upstream of or within, IMP PMID:18550798
- yakA (DYRK family protein kinase): acts upstream of or within, TAS PMID:15473840

Genes annotated directly: involved in, IBA (42):
- DDB_G0289561 (hypothetical protein)
- tgrO4 (immunoglobulin E-set domain-containing protein)
- tgrA3 (immunoglobulin E-set domain-containing protein)
- tgrH1 (IPT/TIG domain-containing protein)
- tgrA5 (immunoglobulin E-set domain-containing protein)
- tgrC4 (IPT/TIG domain-containing protein)
- tgrR1 (immunoglobulin E-set domain-containing protein)
- abcG15 (ABC transporter G family protein)
- tgrO2 (immunoglobulin E-set domain-containing protein)
- abcG5 (ABC transporter G family protein)
- tgrC3 (IPT/TIG domain-containing protein)
- tgrG1 (immunoglobulin E-set domain-containing protein)
- abcG18 (ABC transporter G family protein)
- tgrP1 (immunoglobulin E-set domain-containing protein)
- abcG16 (ABC transporter G family protein)
- tgrI1 (IPT/TIG domain-containing protein)
- DDB_G0278393 (immunoglobulin E-set domain-containing protein)
- tgrS1 (IPT/TIG domain-containing protein)
- abcG21 (ABC transporter G family protein)
- abcG9 (ABC transporter G family protein)
- abcG6 (ABC transporter G family protein)
- tgrC5 (IPT/TIG domain-containing protein)
- abcG14 (ABC transporter G family protein)
- tgrK1 (immunoglobulin E-set domain-containing protein)
- tgrK2 (immunoglobulin E-set domain-containing protein)
- abcG3 (ABC transporter G family protein)
- tgrA4 (immunoglobulin E-set domain-containing protein)
- DDB_G0289747 (hypothetical protein)
- abcG17-1 (ABC transporter G family protein)
- tgrO3 (immunoglobulin E-set domain-containing protein)
- abcG11 (ABC transporter G family protein)
- DDB_G0284807 (EGF-like domain-containing protein)
- tgrA1 (immunoglobulin E-set domain-containing protein)
- tgrO1 (immunoglobulin E-set domain-containing protein)
- tgrI2 (IPT/TIG domain-containing protein)
- tgrL1 (IPT/TIG domain-containing protein)
- tgrA2 (immunoglobulin E-set domain-containing protein)
- abcG17-2 (ABC transporter G family protein)
- tgrC2 (IPT/TIG domain-containing protein)
- tgrR2 (immunoglobulin E-set domain-containing protein)
- tgrQ1 (IPT/TIG domain-containing protein)
- tgrI3 (immunoglobulin E-set domain-containing protein)
